Phenotype: decreased size of the mouth
Species: Xenopus laevis
Database: Xenbase phenotype annotations
Description: An abnormal reduction in the size of the mouth.
Identifier: XPO:0103352
Synonyms: abnormally small mouth

Genes whose perturbation gives this phenotype (3):
- aldh1a2.L (aldehyde dehydrogenase 1 family member A2 L homeolog): morpholino injection PMID:22405964
- aldh1a2.S (aldehyde dehydrogenase 1 family member A2 S homeolog): morpholino injection PMID:22405964
- dhfr.L (dihydrofolate reductase L homeolog): morpholino injection PMID:26144049
